Organism: Homo sapiens
Source: TFLink, small-scale evidence

Targets (1):
- ODC1 (ornithine decarboxylase 1): chromatin immunoprecipitation assay, electrophoretic mobility shift assay, inferred by curator [GTRD, HTRI, TRRUST]; PMID 19789310, 22900683, 29087512, 27924024

Transcription factor: MXD4 (MAX dimerization protein 4)
